# CLN10 disease ORPHA:228337

Organism: Homo sapiens
Source: Enrichr library Orphanet Augmented 2021
Set type: genes associated with a disease
Resource: http://www.orphadata.org/

Genes (101):
ABCD1 ACP2 ADAM15 AGPAT2 ARAP1 ARSA ATP6AP1 ATP6V0C ATP6V0D1 BCAP31 BCL3 CAPN1 CD151 CD63 CEBPB CHMP1A CLCN7 CORO1B CPTP CST3 CSTB CTDSP1 CTSA CTSB CTSD
DPP7 FBXW5 FLII FTH1 FURIN GAA GAS2L1 GBA1 GNB2 GPAA1 GPR108 GRINA GRN GSN HS1BP3 IL17RC JOSD2 LAMP1 LMF2 LRP10 MAN2B1 MGAT1 MPG NAGLU NAPA
NIBAN2 NOXA1 NPC2 NR1H2 NUCB1 OS9 OSGIN1 P4HB PARP10 PFKL PGAP6 PIGT PLD3 PNKD PNPLA2 PNPLA6 POR PRSS36 PSAP PWWP2B QSOX1 RAB1B RNH1 RNPEPL1 RRAS
RXRA S100A11 SCAMP2 SCYL1 SDF4 SHARPIN SLC38A10 SLC67A1 SMPD1 SQSTM1 SSH3 STX4 TBC1D2 TMEM115 TMEM127 TNFRSF1A TOLLIP TOM1 TSPO UBTD1 UNC93B1 WBP2 YIPF3 ZMYND15 ZNF524
ZYX
